combined oxidative phosphorylation deficiency 22
Xenopus laevis, Alliance of Genome Resources disease annotations

A combined oxidative phosphorylation deficiency that has material basis in homozygous or compound heterozygous mutation in the ATP5A1 gene on chromosome 18q21.1.

Identifier: DOID:0111498
Synonyms: COXPD22
Parent terms: is a autosomal recessive disease; is a combined oxidative phosphorylation deficiency
Evidence codes: IEA electronic annotation

Associated genes (2):
- atp5f1a.L (ATP synthase F1 subunit alpha L homeolog): implicated via orthology, IEA based on ATP5F1A (Hsa)
- atp5f1a.S (ATP synthase F1 subunit alpha S homeolog): implicated via orthology, IEA based on ATP5F1A (Hsa)
